Cell type: Conventional dendritic cell(cDC), Pancreas, Pancreatic Ductal Adenocarcinoma
Species: Mus musculus
Database: CellMarker 2.0
Cell Ontology: CL:0000990
Papers: Cadherin 11 Promotes Immunosuppression and Extracellular Matrix Deposition to Support Growth of Pancreatic Tumors and Resistance to Gemcitabine in Mice. Gastroenterology 2020 (PMID 33307028)
Tissue: Pancreas
Condition: Pancreatic Ductal Adenocarcinoma

Marker genes (16):
- Btla (B and T lymphocyte associated): experiment (PMID 33307028)
- Cd207 (CD207 antigen): experiment (PMID 33307028)
- Cd4 (CD4 antigen): experiment (PMID 33307028)
- Cd8a (CD8 subunit alpha): experiment (PMID 33307028)
- Cd8b1 (CD8 subunit beta 1): experiment (PMID 33307028)
- H2-Aa (histocompatibility 2, class II antigen A, alpha): experiment (PMID 33307028)
- H2-Ab1 (histocompatibility 2, class II antigen A, beta 1): experiment (PMID 33307028)
- H2-DMa (histocompatibility 2, class II, locus DMa): experiment (PMID 33307028)
- H2-DMb1 (histocompatibility 2, class II, locus Mb1): experiment (PMID 33307028)
- H2-DMb2 (histocompatibility 2, class II, locus Mb2): experiment (PMID 33307028)
- H2-Eb1 (histocompatibility 2, class II antigen E beta): experiment (PMID 33307028)
- H2-Ob (histocompatibility 2, O region beta locus): experiment (PMID 33307028)
- Itgam (integrin alpha M): experiment (PMID 33307028)
- Itgax (integrin alpha X): experiment (PMID 33307028)
- Kit (Kit proto-oncogene receptor tyrosine kinase): experiment (PMID 33307028)
- Xcr1 (chemokine (C motif) receptor 1): experiment (PMID 33307028)
